adenine nucleotide transmembrane transporter activity
Sus scrofa, Gene Ontology annotations

Enables the transfer of adenine nucleotides (AMP, ADP, and ATP) from one side of a membrane to the other.

Identifier: GO:0000295
Parent terms: is a purine nucleotide transmembrane transporter activity
Child terms with annotated genes: ATP transmembrane transporter activity (13); ADP transmembrane transporter activity (11); 3'-phosphoadenosine 5'-phosphosulfate transmembrane transporter activity (1); NAD transmembrane transporter activity (4); AMP transmembrane transporter activity (2); cyclic-GMP-AMP transmembrane transporter activity (1)
Aspect: molecular function
Evidence codes: IEA electronic annotation

Genes annotated directly (3):
- SLC25A23 (solute carrier family 25 member 23): enables, IEA
- SLC25A24 (solute carrier family 25 member 24): enables, IEA
- SLC25A5 (solute carrier family 25 member 5): enables, IEA

Further genes annotated to more specific terms (15):
- ANKH (ANKH inorganic pyrophosphate transport regulator)
- LRRC8A (leucine rich repeat containing 8 VRAC subunit A)
- PANX1 (pannexin 1)
- SLC17A9 (solute carrier family 17 member 9)
- SLC25A17 (solute carrier family 25 member 17)
- SLC25A31 (solute carrier family 25 member 31)
- SLC25A4 (solute carrier family 25 member 4)
- SLC25A41 (solute carrier family 25 member 41)
- SLC25A42 (solute carrier family 25 member 42)
- SLC25A47 (solute carrier family 25 member 47)
- SLC25A51 (solute carrier family 25 member 51)
- SLC25A53 (solute carrier family 25 member 53)
- SLC25A6 (solute carrier family 25 member 6)
- SLC35B1 (solute carrier family 35 member B1)
- SLC35B2 (solute carrier family 35 member B2)
